Organism: Mus musculus
Source: miEAA, NPInter precursor

microRNAs (1):
- mmu-mir-224

microRNA set: NONMMUG043628
